Organism: Danio rerio
Source: Alliance of Genome Resources disease annotations
Evidence codes: IEA electronic annotation

Associated genes (1):
- vps4b (vacuolar protein sorting 4 homolog B): implicated via orthology, IEA based on VPS4B (Hsa)

Disease: dentin dysplasia type IB
A dentin dysplasia characterized by teeth with crowns that have normal morphology and roots that are short, blunt, and malformed, resulting in tooth hypermobility and subsequent exfoliation of permanent dentition starting in the second decade that has material basis in heterozygous mutation in the VPS4B gene on chromosome 18q21.
Identifier: DOID:0070705
Synonyms: DENTIN DYSPLASIA, TYPE IB
Parent terms: is a autosomal dominant disease; is a dentin dysplasia
